Cortical Lewy body
Homo sapiens, Enrichr library Jensen COMPARTMENTS

Set type: proteins located in a subcellular compartment
Resource: http://compartments.jensenlab.org/

Genes (30):
AIF1, APOE, APP, ATP2B3, BRD4, CD68, COMT, EIF4G1, FA2H, FMR1, GRIA2, HTRA2, LRRK2, MAP1B, MAPT, MCF2, PINK1, PLA2G6, PNPLA2, PSEN1, PSEN2, PVALB, RAB39B, SLC6A4, SNCA,
SNCAIP, SYP, TOR1A, UCHL1, YWHAQ
